# deoxycytidine metabolic process (GO:0046092)

Organism: Mus musculus
Source: miEAA, GO Annotations indirect mature

microRNAs (2):
mmu-miR-3065-5p, mmu-miR-338-5p
